Organism: Homo sapiens
Source: Gene Ontology annotations
Aspect: molecular function
Evidence codes: IDA direct assay; IEA electronic annotation; ISS sequence or structural similarity

Genes annotated directly (6):
- SLIT2 (slit guidance ligand 2): enables, IDA PMID:10102268
- SHH (sonic hedgehog signaling molecule): enables, ISS; IEA
- LACRT (lacritin): enables, IDA PMID:11419941
- PXDN (peroxidasin): enables, IDA PMID:32485152
- DAG1 (dystroglycan 1): enables, ISS; IEA
- NID1 (nidogen 1): enables, IEA

GO term: laminin-1 binding
Binding to laminin-1, a glycoprotein trimer with the subunit composition alpha1, beta1, gamma1.
Identifier: GO:0043237
Synonyms: laminin-111 binding
Parent terms: is a laminin binding
